# 5'-3' DNA exonuclease activity

Organism: Macaca mulatta
Source: Gene Ontology annotations
Aspect: molecular function
Evidence codes: IBA biological aspect of ancestor; IEA electronic annotation

Catalysis of the sequential cleavage of mononucleotides from a free 5' terminus of a DNA molecule.

Genes annotated directly (6):
- DCLRE1A (DNA cross-link repair 1A): enables, IBA; IEA
- DCLRE1B (DNA cross-link repair 1B): enables, IBA
- DCLRE1C (DNA cross-link repair 1C): enables, IBA
- EXO1 (exonuclease 1): enables, IBA; IEA
- PLD3 (phospholipase D family member 3): enables, IEA
- PLD4 (phospholipase D family member 4): enables, IEA

Further genes annotated to more specific terms (2):
- EXO5 (exonuclease 5)
- MGME1 (mitochondrial genome maintenance exonuclease 1)

Identifier: GO:0035312
Synonyms: 5'-3' exodeoxyribonuclease activity
Parent terms: is a 5'-3' exonuclease activity; is a DNA exonuclease activity, producing 5'-phosphomonoesters
Child terms with annotated genes: single-stranded DNA 5'-3' DNA exonuclease activity (3); double-stranded DNA 5'-3' DNA exonuclease activity (1)
